microRNA set: FAM69B
Species: Homo sapiens
Database: miEAA, miRTarBase mature

microRNAs (1):
hsa-miR-92a-3p
